respiratory system process
Canis lupus familiaris, Gene Ontology annotations

A process carried out by the organs or tissues of the respiratory system. The respiratory system is an organ system responsible for respiratory gaseous exchange.

Identifier: GO:0003016
Synonyms: respiratory gaseous exchange
Parent terms: is a system process; part of respiratory gaseous exchange by respiratory system
Child terms with annotated genes: diaphragm contraction (1); mucociliary clearance (1)
Aspect: biological process
Evidence codes: IEA electronic annotation

Genes annotated directly (1):
- ECEL1 (endothelin converting enzyme like 1): involved in, IEA

Further genes annotated to more specific terms (2):
GAA, ODAD4
